Organism: Homo sapiens
Source: miEAA, miRPathDB GO Molecular function mature

microRNAs (3):
hsa-miR-3173-3p hsa-miR-193b-3p hsa-miR-6891-5p

microRNA set: ATP-dependent DNA helicase activity
